Transcription factor: rn (rotund)
Species: Drosophila melanogaster
Database: TFLink, small- and large-scale evidence

Targets (1):
- bab2 (bric a brac 2)
